Sox6 (SRY (sex determining region Y)-box 6)
Mus musculus, DoRothEA

Confidence scale: A (highest, curated) to E (lowest, predicted from motifs or co-expression)

Confidence C, positive mode of regulation (32):
- Ank3 (ankyrin 3, epithelial)
- Aplf (aprataxin and PNKP like factor)
- Atp2b4 (ATPase, Ca++ transporting, plasma membrane 4)
- Bcor (BCL6 interacting corepressor)
- Cped1 (cadherin-like and PC-esterase domain containing 1)
- Cyrib (CYFIP related Rac1 interactor B)
- Dnajc6 (DnaJ heat shock protein family (Hsp40) member C6)
- Dusp10 (dual specificity phosphatase 10)
- Elapor2 (endosome-lysosome associated apoptosis and autophagy regulator family member 2)
- Epb41l2 (erythrocyte membrane protein band 4.1 like 2)
- Ldlr (low density lipoprotein receptor)
- Lyn (Lyn proto-oncogene, Src family tyrosine kinase)
- Magi1 (membrane associated guanylate kinase, WW and PDZ domain containing 1)
- Nek5 (NIMA (never in mitosis gene a)-related expressed kinase 5)
- Nfasc (neurofascin)
- Pard3b (par-3 family cell polarity regulator beta)
- Pde11a (phosphodiesterase 11A)
- Pip5k1b (phosphatidylinositol-4-phosphate 5-kinase, type 1 beta)
- Pllp (plasma membrane proteolipid)
- Ppfibp2 (PTPRF interacting protein, binding protein 2 (liprin beta 2))
- Qtman (queuosine-tRNA mannosyltransferase)
- Scarb1 (scavenger receptor class B, member 1)
- Septin9 (septin 9)
- Smad3 (SMAD family member 3)
- Sox5 (SRY (sex determining region Y)-box 5)
- Stxbp5 (syntaxin binding protein 5 (tomosyn))
- Tbc1d14 (TBC1 domain family, member 14)
- Tgif1 (TGFB-induced factor homeobox 1)
- Trp53 (transformation related protein 53)
- Utrn (utrophin)
- Zeb2 (zinc finger E-box binding homeobox 2)
- Zfpm2 (zinc finger protein, multitype 2)
